Disease: developmental and epileptic encephalopathy 52
Species: Rattus norvegicus
Database: Alliance of Genome Resources disease annotations
Description: A developmental and epileptic encephalopathy characterized by infantile onset of refractory seizures and global neurological development delay, and intellectual disability that has material basis in homozygous or compound heterozygous mutation in the SCN1B gene on chromosome 19q13.
Identifier: DOID:0080455
Synonyms: DEE52; early infantile epileptic encephalopathy 52; EIEE52
Parent terms: is a early infantile epileptic encephalopathy; is a autosomal recessive disease; is a developmental and epileptic encephalopathy
Evidence codes: IEA electronic annotation

Associated genes (1):
- Scn1b (sodium voltage-gated channel beta subunit 1): implicated via orthology, IEA based on SCN1B (Hsa)
